Organism: Homo sapiens
Source: DisGeNET, all sources
Class: Congenital Abnormality

Score below 0.1, mostly text-mined (10):
ASIP ASPA C3 CSF2 MNX1 LAMC2 ATG5 A1CF ROPN1L ASPM

Disease: Spinal meningocele
UMLS: C0009730
